GO term: trans-1,2-dihydrobenzene-1,2-diol dehydrogenase activity
Species: Xenopus tropicalis
Database: Gene Ontology annotations
Description: Catalysis of the reaction: NADP+ + trans-1,2-dihydrobenzene-1,2-diol = NADPH + catechol.
Identifier: GO:0047115
Parent terms: is a oxidoreductase activity, acting on the CH-CH group of donors, NAD or NADP as acceptor
Aspect: molecular function
Evidence codes: IEA electronic annotation

Genes annotated directly (2):
- dhdh (dihydrodiol dehydrogenase (dimeric)): enables, IEA
- dhdhl (trans-1,2-dihydrobenzene-1,2-diol dehydrogenase like): enables, IEA
